GO term: pericardium development
Species: Mus musculus
Database: Gene Ontology annotations
Description: The process whose specific outcome is the progression of the pericardium over time, from its formation to the mature structure. The pericardium is a double-walled sac that contains the heart and the roots of the aorta, vena cava and the pulmonary artery.
Identifier: GO:0060039
Parent terms: is a epithelium development; part of heart development
Child terms with annotated genes: pericardium morphogenesis (9); visceral serous pericardium development (9)
Aspect: biological process
Evidence codes: IEA electronic annotation; IEP expression pattern; IGI genetic interaction; IMP mutant phenotype; ISO sequence orthology; ISS sequence or structural similarity

Genes annotated directly (10):
- Bmp2 (bone morphogenetic protein 2): acts upstream of or within, IMP (results in development of pericardial component) PMID:16314491
- Ccm2 (cerebral cavernous malformation 2): acts upstream of or within, IGI with Heg1 (results in development of pericardial component) PMID:19151727; IMP (results in development of pericardial component) PMID:19151727
- Heg1 (heart development protein with EGF-like domains 1): acts upstream of or within, IGI with Ccm2 (results in development of pericardial component) PMID:19151727; IMP (results in development of pericardium) PMID:19151727
- Mecom (MDS1 and EVI1 complex locus): acts upstream of or within, IMP PMID:17029558
- Nkx2-6 (NK2 homeobox 6): involved in, IEP PMID:9545560
- Rpgrip1l (Rpgrip1-like): acts upstream of or within, IMP (results in development of pericardial component) PMID:17553904
- Setd2 (SET domain containing 2): acts upstream of or within, IMP PMID:20133625
- Smad2 (SMAD family member 2): acts upstream of or within, IGI with Smad3 PMID:15183723
- Smad3 (SMAD family member 3): acts upstream of or within, IGI with Smad2 PMID:15183723
- Tbx5 (T-box 5): involved in, ISS; IEA; ISO

Further genes annotated to more specific terms (18):
Bmp5, Bmp7, Dll4, Epo, Epor, Flrt3, Hand2, Itga4, Lrp6, Notch1, Pdpn, Rxra, Sos1, Tbx20, Tgfbr3, Vcam1, Wnt5a, Wt1
